# M3R(WBbt:0004469)

Organism: Caenorhabditis elegans
Source: WormEnrichr library Anatomic Associations WormBase 2018
Set type: genes associated with an anatomical structure

Genes (15):
unc-7 nlp-3 flp-13 mnm-2 eat-4 npr-1 glr-8 ceh-34 unc-47 sng-1 egl-36 inx-3 flp-18 pnc-1 ceh-2
